# ZNF487 (zinc finger protein 487)

Organism: Homo sapiens
Source: ChEA3 tissue library, fibroblast
Content: genes co-expressed with the factor in samples of this tissue

Co-expressed genes (300):
CTC-512J12.6, RP11-613H2.3, RPL7P60, CTA-714B7.4, RP11-562I5.2, RPL21P50, WASHC2EP, AC003005.4, RPL29P24, AC004076.7, RP11-316M21.9, SUGT1, TECRP1, RP11-111F16.2, ETNK1, PRSS40A, CSNK1A1, PPP1CB, C6orf62, ARMCX7P, PHYHD1, PTPN7, RP11-451F20.1, PTP4A2P1, CAPZA1,
RP11-8L18.3, PDXDC2P, TPMTP3, ARB2A, SRSF6, NBR2, CTC-281F24.3, PRORY, HYAL4, NOS2P3, ZDHHC8BP, SNX5P1, N4BP2L2, RP11-466F5.6, HLA-DQB2, TCF23, SLC51A, TXNP4, PPP2R5C, NLRP12, PMCHL1, CRYZL1, SEC22B, CFAP97D1, GPR12,
CIROZ, KCNC2, FNIP1, RP11-217O12.1, PDE6A, AC010095.6, TFR2, RNF223, RPS3AP3, RP11-51L5.5, BICC1, KLRC1, TBL1XR1, RP11-713C19.1, AP002962.1, NDUFV2P1, PSTK, RAP2B, MKRN9P, RPL35AP31, GLTP, RP11-572P18.1, SLIRP-OT1, CACUL1, ECI2,
CEACAM22P, CHP1, CLEC4M, RUNX1T1, CKLF, MTND5P26, SAR1A, MIER1, TECRL, MARCKS, TLK1, RP11-288E14.2, AC079834.1, FGF22, CLEC7A, DNAJC22, TRA2A, AC156455.2, DGKB, MYO1F, GALK2, CYP2B7P, AC107983.4, DMC1, CDH17,
DCUN1D4, RPL5P27, RSPH10B2, P2RX6P, CA5B, DNAAF1, FAM9B, TBC1D27P, RP11-64K7.1, NR1I3, JAK3, RP5-1000K24.2, WNT9B, TNFSF14, CLEC4C, IL23R, TSPYL1, PSME1, C2orf81, SFTPB, ANKRD10, HSP90AA6P, TMEM105, NACA3P, RPL5P8,
SGSM1, INGX, PTEN, AGXT, DEFB109B, DPYSL2, RP11-378G13.2, RSPH10B, GYG2P1, MDS2, IFT25, PON3, CFAP221, SLC30A2, PAAF1, PINLYP, APOC1P1, MEFV, PCDHGA8, RP11-372E1.1, WDR97, DNAJC3, CTB-134H23.3, RP11-9D8.1, SPATA6L,
PDS5B, DMBT1L1, MAPK1IP1L, WHAMMP3, IYD, ARID5B, WDR93, UBE2Q2P2, SPCS2P4, SLC35A1, PIGBOS1, LY6G5C, RP11-849F2.7, Z97634.3, XXBAC-BCX105G6.12, RPL21P12, ALX3, RPL36AP15, ANXA2, MZB1, TRAPPC3L, GFI1B, IARS2P1, ANKRD45, AC006483.5,
AC008072.1, RAET1E, GP2, TRPV3, PRSS2, RP11-33B1.1, ZSCAN12, TMEM169, RP11-85G20.2, NDUFAF6, PHACTR1, MORF4L1, SIGLEC10, ST18, MOG, CELA3B, DUSP11, VWA5B1, RP3-382I10.7, RP11-153M7.3, IAH1, TCERG1L, TMA16P1, RBBP5, ATP5F1EP2,
FKBP1C, RARS2, TBC1D24, RPL21P136, RP11-79P5.3, UGT2B15, RP11-307A17.2, PCDHA9, ABHD1, BMS1P1, PSMB4, AK9, UNC13C, LYL1, CYB5R2, NEDD8, SFT2D1, CCL22, AL365202.1, RPL3P8, CYP46A1, NAA20, CABP4, RP11-305O4.2, DEMA1,
EEF1GP1, TOR1AIP2, IKZF3, SKP1, SOX7, CFL2, RP11-809N15.3, MYCBPAP, TNFRSF9, GGT6, RP11-583F2.1, CMC1, ANXA2P1, NYAP2, SERPINA10, TMEM191C, EYS, LILRB5, ZNF576, PCNP, PPP3CA, SLC14A2, RBBP4P1, TRAPPC2, SDHD,
CNOT9, NFU1P2, AC012501.3, ARID4B, FOS, ATRX, ARV1, ARHGAP15, LRRC75A, RP11-515E23.1, MTPAP, TMEM41B, PIP4K2A, RP11-266I3.1, CTTN, RP11-624J6.2, FUT6, PSME2P2, GS1-531I17.2, TMEM60, C2orf80, STRN3, RP3-354N19.3, WBP2NL, GIPC2,
TASL, TBX15, RASSF6, PRRG4, RP11-629B11.4, RWDD2B, ZNF442, MROH7-TTC4, WASHC3, AXL, OXCT2, CNEP1R1, THUMPD1, SLFN12L, LCLAT1, ACSM2A, RP4-635E18.9, RPL3P9, FCRL2, CYP1A2, BABAM2, SLC47A2, REN, LILRB1, EPPIN
